GO term: condensin complex
Species: Schizosaccharomyces pombe
Database: Gene Ontology annotations
Description: A multisubunit protein complex that plays a central role in chromosome condensation in meiosis and mitosis.
Identifier: GO:0000796
Parent terms: is a protein-containing complex; part of chromosome
Aspect: cellular component
Evidence codes: IBA biological aspect of ancestor; IDA direct assay; IEA electronic annotation

Genes annotated directly (5):
- cnd1 (condensin complex non-SMC subunit Cnd1): part of, IDA PMID:10485849; IDA PMID:21540296; IBA
- cnd2 (condensin complex non-SMC subunit Cnd2): part of, IDA PMID:10485849; IDA (existence overlaps mitotic M phase) PMID:12000964; IDA (existence overlaps mitotic interphase) PMID:12000964; IDA PMID:21540296; 2 more
- cnd3 (condensin complex non-SMC subunit Cnd3): part of, IDA PMID:10485849; IDA PMID:21540296; IEA; IBA
- cut14 (condensin complex SMC subunit Smc2): part of, IDA PMID:10485849; IDA PMID:21540296; IDA PMID:9285594; IBA; 1 more
- cut3 (condensin complex SMC subunit Smc4): part of, IDA PMID:10485849; IDA PMID:21540296; IDA PMID:9285594; IBA
